# Treacher Collins syndrome

Organism: Homo sapiens
Source: DISEASES (Jensen lab), knowledge channel; confidence from 1 to 5

A syndrome that is characterized by bilateral and symmetric downslanting palpebral fissures, malar hypoplasia, micrognathia, and external ear abnormalities.

Genes annotated directly (3):
- TCOF1 (treacle ribosome biogenesis factor 1): confidence 5, MedlinePlus
- POLR1D (RNA polymerase I and III subunit D): confidence 5, MedlinePlus
- POLR1C (RNA polymerase I and III subunit C): confidence 5, MedlinePlus

Identifier: DOID:2908
Synonyms: Franceschetti syndrome; Mandibulofacial Dysostosis (MFD1); MFD1; TCS
Parent terms: is a autosomal dominant disease; is a syndrome; is a Mandibulofacial Dysostosis
